# GO0043967 histone h4 acetylation

Organism: Homo sapiens
Source: miEAA, miRWalk GO mature

microRNAs (69):
hsa-let-7a-5p, hsa-let-7b-5p, hsa-let-7c-5p, hsa-let-7d-5p, hsa-let-7e-5p, hsa-let-7i-5p, hsa-miR-103a-3p, hsa-miR-106b-5p, hsa-miR-122-5p, hsa-miR-1229-3p, hsa-miR-1245a, hsa-miR-125b-2-3p, hsa-miR-125b-5p, hsa-miR-128-3p, hsa-miR-1301-3p, hsa-miR-130b-3p, hsa-miR-130b-5p, hsa-miR-140-5p, hsa-miR-142-3p, hsa-miR-146a-5p, hsa-miR-148b-3p, hsa-miR-149-5p, hsa-miR-150-5p, hsa-miR-16-5p, hsa-miR-17-5p,
hsa-miR-181b-5p, hsa-miR-181d-5p, hsa-miR-182-5p, hsa-miR-183-5p, hsa-miR-185-5p, hsa-miR-18a-5p, hsa-miR-192-5p, hsa-miR-193b-3p, hsa-miR-194-5p, hsa-miR-197-3p, hsa-miR-19b-3p, hsa-miR-200b-3p, hsa-miR-200c-3p, hsa-miR-215-5p, hsa-miR-222-3p, hsa-miR-23a-3p, hsa-miR-23b-3p, hsa-miR-24-3p, hsa-miR-25-3p, hsa-miR-26b-5p, hsa-miR-29c-3p, hsa-miR-29c-5p, hsa-miR-30a-3p, hsa-miR-30a-5p, hsa-miR-30c-5p,
hsa-miR-31-5p, hsa-miR-320a-3p, hsa-miR-324-3p, hsa-miR-330-3p, hsa-miR-331-3p, hsa-miR-335-5p, hsa-miR-340-3p, hsa-miR-346, hsa-miR-34a-5p, hsa-miR-361-5p, hsa-miR-365a-3p, hsa-miR-374a-5p, hsa-miR-378a-5p, hsa-miR-429, hsa-miR-615-3p, hsa-miR-760, hsa-miR-9-5p, hsa-miR-92a-3p, hsa-miR-92b-3p
